Extrapyramidal dyskinesia
Homo sapiens, Human Phenotype Ontology gene annotations

Identifier: HP:0007308
Parent terms: is a Abnormality of extrapyramidal motor function; is a Dyskinesia

Genes with this phenotype in their diseases (7):
- C9orf72 (C9orf72-SMCR8 complex subunit): frontotemporal dementia and/or amyotrophic lateral sclerosis 1 (OMIM:105550)
- TSEN54 (tRNA splicing endonuclease subunit 54): pontocerebellar hypoplasia type 2A (OMIM:277470)
- SLC2A1 (solute carrier family 2 member 1): Classic glucose transporter type 1 deficiency syndrome (ORPHA:71277, frequent)
- DPYS (dihydropyrimidinase): dihydropyrimidinuria (OMIM:222748)
- ACAT1 (acetyl-CoA acetyltransferase 1): Beta-ketothiolase deficiency (ORPHA:134, occasional)
- TSEN2 (tRNA splicing endonuclease subunit 2): pontocerebellar hypoplasia type 2B (OMIM:612389, 2/3)
- LSM7 (LSM7 homolog, U6 small nuclear RNA and mRNA degradation associated): leukodystrophy and cerebellar atrophy (OMIM:621191, 1/1)
